Organism: Homo sapiens
Source: HGNC gene groups

Members (4):
HACD1, HACD2, HACD3, HACD4

Gene group: 3-hydroxyacyl-CoA dehydratase family (HACD)
References: PMID:18554506.
Identifier: HGNC group 2025
